Organism: Homo sapiens
Source: DisGeNET, curated associations
Class: Congenital Abnormality

Associated genes (13):
- MTM1 (myotubularin 1): score 0.80; CLINGEN, CTD, GENOMICS_ENGLAND, UNIPROT; 23 papers
- DNM2 (dynamin 2): score 0.35; CTD; 1 papers
- BIN1 (bridging integrator 1): score 0.31; CTD; 1 papers
- ACTA1 (actin alpha 1, skeletal muscle): score 0.30; CTD; 0 papers
- MYH7 (myosin heavy chain 7): score 0.30; CTD; 0 papers
- RYR1 (ryanodine receptor 1): score 0.30; CTD; 1 papers
- STIM1 (stromal interaction molecule 1): score 0.30; CTD; 0 papers
- TPM2 (tropomyosin 2): score 0.30; CTD; 0 papers
- TPM3 (tropomyosin 3): score 0.30; CTD; 0 papers
- SELENON (selenoprotein N): score 0.30; CTD; 0 papers
- MTMR14 (myotubularin related protein 14): score 0.30; CTD; 0 papers
- ORAI1 (ORAI calcium release-activated calcium modulator 1): score 0.30; CTD; 0 papers
- CCDC78 (coiled-coil domain containing 78): score 0.30; CTD; 0 papers

Disease: X-linked centronuclear myopathy
UMLS: C0410203
